Disease: multiple epiphyseal dysplasia 5
Species: Xenopus tropicalis
Database: Alliance of Genome Resources disease annotations
Description: A multiple epiphyseal dysplasia that has material basis in heterozygous mutation in the MATN3 gene on chromosome 2p24.
Identifier: DOID:0070299
Synonyms: BHMED; bilateral hereditary microepiphyseal dysplasia; EDM5; multiple epiphyseal dysplasia, MATN3-related; MULTIPLE EPIPHYSEAL DYSPLASIA TYPE 5
Parent terms: is a autosomal dominant disease; is a multiple epiphyseal dysplasia
Evidence codes: IEA electronic annotation

Associated genes (1):
- matn3 (matrilin 3): implicated via orthology, IEA based on MATN3 (Hsa), Matn3 (Mmu)
